vertebral anomalies and variable endocrine and T-cell dysfunction
Mus musculus, Alliance of Genome Resources disease annotations

A syndrome that has material basis in heterozygous mutation in the TBX2 gene on chromosome 17q23 and is characterized by craniofacial dysmorphisms, cardiac anomalies, skeletal malformations, immune deficiency, endocrine abnormalities and developmental impairments.

Identifier: DOID:0070345
Synonyms: heterozygotes for TBX2 variants; VETD
Parent terms: is a autosomal dominant disease; is a syndrome; is a Multiple Abnormalities
Evidence codes: IEA electronic annotation

Associated genes (1):
- Tbx2 (T-box 2): implicated via orthology, IEA based on TBX2 (Hsa)
